GO term: cytolysis
Species: Aspergillus nidulans FGSC A4
Database: Gene Ontology annotations
Description: The rupture of cell membranes and the loss of cytoplasm.
Identifier: GO:0019835
Parent terms: is a cellular process
Child terms with annotated genes: cytolysis in another organism (1)
Aspect: biological process
Evidence codes: IEA electronic annotation

Genes annotated directly (2):
- ANIA_06470 (lysozyme): involved in, IEA
- ANIA_08969 (lysozyme): involved in, IEA

Further genes annotated to more specific terms (1):
ANIA_01553
